Mesenchymal stem cell, Lung, Lung Adenocarcinoma
Homo sapiens, CellMarker 2.0

Cell Ontology: CL:0000134
Papers: Single-cell transcriptome analysis revealed a suppressive tumor immune microenvironment in EGFR mutant lung adenocarcinoma. Journal for immunotherapy of cancer 2022 (PMID 35140113) | A novel DNA aptamer targeting lung cancer stem cells exerts a therapeutic effect by binding and neutralizing Annexin A2. Molecular therapy. Nucleic acids 2022 (PMID 35211356)
Tissue: Lung
Condition: Lung Adenocarcinoma

Marker genes (9):
- TWIST1 (twist family bHLH transcription factor 1): experiment (PMID 35211356)
- ITGB1 (integrin subunit beta 1): experiment (PMID 35140113)
- ABCG2 (ATP binding cassette subfamily G member 2 (JR blood group)): experiment (PMID 35211356)
- THY1 (Thy-1 cell surface antigen): experiment (PMID 35140113)
- SNAI2 (snail family transcriptional repressor 2): experiment (PMID 35211356)
- ALDH1A1 (aldehyde dehydrogenase 1 family member A1): reported as ALDH1; experiment (PMID 35211356)
- CD44 (CD44 molecule (IN blood group)): experiment (PMID 35140113, 35211356)
- PROM1 (prominin 1): reported as CD133; experiment (PMID 35211356)
- ISLR (immunoglobulin superfamily containing leucine rich repeat): experiment (PMID 35140113)
